# HP_INCREASED_TOTAL_BILIRUBIN

Organism: Homo sapiens
Source: MSigDB 2026.2.Hs, Human Phenotype Ontology

Increased total bilirubin. Increased concentration of total (conjugated and unconjugated) bilirubin in the blood. [https://orcid.org/0000-0002-0736-9199]

Members (17):
- ALG8 (ALG8 alpha-1,3-glucosyltransferase)
- CPT2 (carnitine palmitoyltransferase 2)
- DCDC2 (doublecortin domain containing 2)
- KCNN4 (potassium calcium-activated channel subfamily N member 4)
- KLF1 (KLF transcription factor 1)
- LIPT1 (lipoyltransferase 1)
- LRP5 (LDL receptor related protein 5)
- MYO5B (myosin VB)
- PFKM (phosphofructokinase, muscle)
- PIEZO1 (piezo type mechanosensitive ion channel component 1 (Er blood group))
- POLG2 (DNA polymerase gamma 2, accessory subunit)
- PRF1 (perforin 1)
- PRKCSH (PRKCSH beta subunit of glucosidase II)
- SEC63 (SEC63 protein translocation regulator)
- SLC4A1 (solute carrier family 4 member 1 (Diego blood group))
- TMEM67 (transmembrane protein 67)
- WDR83OS (WD repeat domain 83 opposite strand)

Exact source: HP:0003573
